Transcription factor: ZNF799 (zinc finger protein 799)
Species: Homo sapiens
Database: ChEA3 tissue library, ovary
Content: genes co-expressed with the factor in samples of this tissue

Co-expressed genes (300):
RP11-4K3__A.3, DLEU7, SPDYE21, UBE2V1P1, ADAM20P1, OR52E4, FAM231B, KRT8P50, RP11-810F22.1, MYBPC2, RAC1P5, RP11-108M12.2, RP11-109M19.4, AJ239321.3, HIGD1AP9, ARMH4, MTND6P32, RP11-707O23.5, MTND3P12, RP11-260A9.1, RP11-525E9.1, CDC42BPG, ALG1L12P, RP11-478C6.2, OR7E13P,
RP11-1H15.1, LYPLA2P3, KIF28P, UBE2L2, TRBV24-1, TRAV24, AC133965.1, USP41P, CIRSR, RP11-39E3.5, AC093166.3, CTC-512J12.7, AC003002.4, RHEBP1, FAM218A, AC019185.2, TDRD12, ATP5F1AP4, PCDHGA8, C3orf49, PIN4P1, RP11-288H12.3, RP11-397P13.6, RP11-588L15.1, REP15,
ZNF670, GCNT7, HMGXB4, AP000889.1, PPM1AP1, RP11-301M17.1, SPDYE3, OR7A19P, ICAM2, H3P26, ZNF833P, AC008155.1, RP11-752P2.1, GAPDHP24, RP3-511B24.5, TRBV16, ANKRD19P, RP11-72B4.2, DYNC1I2P1, CTD-2555K7.3, RP11-709A23.2, MYF6, NAGK, TRBV5-7, TRIM26BP,
USP9YP3, RP11-157K17.5, SLC52A1, MPPED2, CYP4F62P, RP11-758M4.3, SHE, ZNF454, CHRM4, IGKV1OR9-2, SRMP2, RP11-259P15.4, RNF180, GBP6, AC006262.11, RP11-468H14.1, GPR37L1, ZNF541, ZFP82, YWHAZP4, WASH4P, GAPDHP21, APELA, UBE2CP1, ENTREP2,
RP11-341D18.6, RP11-12A20.6, AL360294.1, ZNF365, ARGFXP2, AZU1, PPIG, PRSS27, RP11-346E8.1, TRBV15, CCDC186, FFAR1, XXBAC-B562F10.11, KIAA0825, LENG1, FMO5, KRTAP9-6, TMEM81, RP1-102G20.2, HLA-F, CTD-2301A4.3, AC011530.4, CHD9, IFT43, CASP8,
RP11-712B9.6, RP11-322E11.1, BDKRB2, DND1, SLC67A1-AS, OR7E128P, PVRIG2P, RP11-298A10.1, KLHL32, C2orf92, BPHL, RP11-23E10.4, CPEB4, LIPT1, AP006285.1, AP006285.2, IRF4, POPDC1, RP11-144O23.8, NOX5, KRT18P14, RP11-466F5.6, TP63, IGFL3, CIMAP1A,
MAPKBP1, PPP1R12B, YRDCP2, MLANA, PROX2, RP5-966M1.7, PXMP4, RP5-890O15.3, TAS2R46, ADAM33, NSUN2, PLA2G4E, CICP22, RP3-425P12.4, CDC42P1, DUS2, RP11-524L6.4, RCC2P4, RP11-1236K1.8, CSNK1E, TMEM68, PRR27, RPS10P2, TPM3P9, ZFP41,
CSTF1, PIBF1, NICN1, RP13-585F24.1, SFXN2, PLD2, RPL3L, CDV3P1, RP13-580B18.2, FUZ, ZNF415P1, PHB1P15, ATP7B, DASS-23B5.1, SHROOM4, CRIPTO3, LY9, MYO15B, AP4S1, DRC11, ZBP1, DRC10, RAB17, BCL2L14, UGT8,
RP11-680E19.1, ANKRD62, ADAMTS14, CHRM5, DDO, RP3-472M2.2, LYAR, CLEC18A, COL16A1, AC060834.2, PLAGL1, RP4-701O16.5, AL354828.1, RP11-212D19.5, GRM6, ATP10A, MTCO3P40, MR1, RP11-15G8.1, ADAMTS5, EIF4BP7, RPS18P9, LA16C-60H5.7, RP11-65N13.6, FRG1CP,
RP11-346I3.2, CC2D2A, DELEC1, RP11-133N21.7, AC005040.3, IGHV1OR16-2, ZNF589, RP11-172F4.2, SLC71A3P, AC241377.1, OR9K1P, PLEKHM1P1, SUMO2P1, MED9, CLEC1B, CTD-2554C21.2, TEP1, RP11-737O24.3, GSDMA, RGSL1, ZNF266, SIGLEC9, BRCC3P1, EXOSC6, HEBP2,
TRAV10, USP21, CTD-2299E8.1, SAXO5, MAPRE1P1, RP11-381O7.3, OR7E35P, OR4A7P, CTC-490E21.13, OR4D9, RP11-504E21.1, RP11-210K20.6, CLK2, TANGO2, FAAP24, CTD-2315A10.2, SLC6A20, CNPY1, RP11-383G6.4, ATP8A2P2, BRD9P1, RP11-560B16.5, HMGB1P17, RCBTB2P1, RP11-1148O4.1,
MISFA, ADAM20P3, RP6-127F18.2, SSR1P2, CTD-2593A12.3, RP11-758H6.1, ACTG1P4, MLECP1, FXYD7, AL590763.5, RP11-187E13.3, CCKAR, OR4A43P, GALP, RP11-485B17.10, RP11-391J13.1, IGHV3-75, EI24P3, RPSAP68, ITGA2B, ZNF766, H3P38, ASS1P5, RP11-216N21.1, RRP8
